# Golgi to plasma membrane transport (GO:0006893)

Organism: Caenorhabditis elegans
Source: WormEnrichr library GO Biological Process GeneRIF Predicted zscore
Set type: genes predicted for the term from their co-expression with genes already linked to it

Genes (200):
abts-3, acy-3, adm-2, aex-3, apa-2, atgp-1, B0198.3, bam-2, blmp-1, bug-1, C01B10.11, C11E4.6, C26D10.6, C29H12.6, C34C12.6, C34F6.10, camt-1, cdh-1, cdh-9, cest-19, cest-26, cfi-1, cgef-1, che-2, cpna-5,
ctbp-1, cutl-26, daf-19, daf-5, dep-1, dgk-1, dgk-5, dip-2, dnbp-1, dre-1, dyn-1, eat-6, egl-10, egl-19, egl-30, egl-44, egl-8, ephx-1, exc-5, exc-7, F07C6.4, F10G8.8, F13D2.1, F14B8.5, F25F8.1,
F28C1.3, F28E10.1, F32B5.7, F43B10.1, F47G4.4, fdgt-1, fln-2, fmil-1, frm-3, gbb-1, gcy-22, gei-1, gfrl-1, gid-2, gly-6, gogo-1, gpb-1, H10E21.5, H11E01.3, hda-4, hif-1, hlb-1, hum-6, jac-1, jip-1,
jnk-1, jph-1, K02A6.3, K05F1.6, K09F5.6, kcc-2, kin-2, kin-29, klc-2, klp-4, lad-2, ldb-1, lev-10, lgc-39, lim-4, lim-8, lim-9, lin-14, lin-17, lin-18, lin-2, lin-59, lrch-1, madd-2, madd-4,
magi-1, max-1, mca-3, mig-39, miz-1, mlk-1, mpz-1, nep-2, nep-21, nhr-41, nhx-4, nkb-1, nlr-1, noca-2, nrx-1, par-1, pde-4, pde-6, peb-1, pitp-1, plc-1, plx-2, prmn-1, pry-1, ptp-1,
ptp-3, qui-1, R03H10.2, R04E5.8, R07E4.1, rbc-1, rbf-1, rga-9, rgl-1, rhgf-1, rig-1, rig-3, rig-6, rpm-1, rpy-1, rrc-1, shn-1, slo-1, sma-9, soc-2, spc-1, sup-37, syd-1, syg-1, T19D12.6,
T23F2.2, T28D6.4, tax-6, tbc-7, tmem-184, tmem-24, toca-1, toe-4, tol-1, tpa-1, tsp-14, ttx-1, ttyh-1, tub-2, unc-10, unc-11, unc-115, unc-13, unc-14, unc-18, unc-2, unc-24, unc-33, unc-36, unc-43,
unc-44, unc-51, unc-53, unc-70, unc-73, unc-79, unc-83, unc-86, unc-9, vab-19, W03G11.4, wdfy-3, wdr-62, Y43F8C.3, Y47D9A.1, Y54G2A.26, Y64G10A.7, Y73F8A.5, Y9C2UA.1, zag-1, ZC247.2, zfh-2, zfp-1, ZK287.1, zoo-1
